Organism: Homo sapiens
Source: Harmonizome dataset GeneSigDB Published Gene Signatures
Set type: PubMedID
Association: gene-PubMedID associations by PubMedID of publication reporting gene signature
Measurement: association by data aggregation

Genes (126):
- DDX46 (DEAD-box helicase 46)
- HOPX (HOP homeobox)
- WARS1 (tryptophanyl-tRNA synthetase 1)
- SCD (stearoyl-CoA desaturase)
- GNGT2 (G protein subunit gamma transducin 2)
- FXYD2 (FXYD domain containing ion transport regulator 2)
- LUM (lumican)
- CYB5R2 (cytochrome b5 reductase 2)
- CXCL12 (C-X-C motif chemokine ligand 12)
- DLG5 (discs large MAGUK scaffold protein 5)
- CDH3 (cadherin 3)
- SERPING1 (serpin family G member 1)
- TFPI2 (tissue factor pathway inhibitor 2)
- MLPH (melanophilin)
- LMOD1 (leiomodin 1)
- SULT1C2 (sulfotransferase family 1C member 2)
- UGT1A1 (UDP glucuronosyltransferase family 1 member A1)
- PSAT1 (phosphoserine aminotransferase 1)
- CGA (glycoprotein hormones, alpha polypeptide)
- HTR2B (5-hydroxytryptamine receptor 2B)
- TBXAS1 (thromboxane A synthase 1)
- SAA1 (serum amyloid A1)
- NFATC3 (nuclear factor of activated T cells 3)
- G0S2 (G0/G1 switch 2)
- CCL15 (C-C motif chemokine ligand 15)
- ST3GAL5 (ST3 beta-galactoside alpha-2,3-sialyltransferase 5)
- ANK3 (ankyrin 3)
- NCAM1 (neural cell adhesion molecule 1)
- MMP10 (matrix metallopeptidase 10)
- SORD (sorbitol dehydrogenase)
- TAF1 (TATA-box binding protein associated factor 1)
- KRT8 (keratin 8)
- CAPN6 (calpain 6)
- EDNRB (endothelin receptor type B)
- TGM2 (transglutaminase 2)
- AZGP1 (alpha-2-glycoprotein 1, zinc-binding)
- SERPINA5 (serpin family A member 5)
- VGLL1 (vestigial like family member 1)
- PIR (pirin)
- LIF (LIF interleukin 6 family cytokine)
- PDE9A (phosphodiesterase 9A)
- CST7 (cystatin F)
- CRK (CRK proto-oncogene, adaptor protein)
- HBA1 (hemoglobin subunit alpha 1)
- TAGLN (transgelin)
- FZD4 (frizzled class receptor 4)
- CD9 (CD9 molecule)
- PSTPIP1 (proline-serine-threonine phosphatase interacting protein 1)
- CSTB (cystatin B)
- PRLR (prolactin receptor)
- LAMA4 (laminin subunit alpha 4)
- CNGA1 (cyclic nucleotide gated channel subunit alpha 1)
- BCKDHB (branched chain keto acid dehydrogenase E1 subunit beta)
- CPB2 (carboxypeptidase B2)
- TAGLN3 (transgelin 3)
- SCGB2A1 (secretoglobin family 2A member 1)
- DHRS3 (dehydrogenase/reductase 3)
- KRT6A (keratin 6A)
- GADD45A (growth arrest and DNA damage inducible alpha)
- C4A (complement C4A (Chido/Rodgers blood group))
- PRODH (proline dehydrogenase 1)
- GRHPR (glyoxylate and hydroxypyruvate reductase)
- GDPD3 (glycerophosphodiester phosphodiesterase domain containing 3)
- ALDH3B2 (aldehyde dehydrogenase 3 family member B2)
- CA2 (carbonic anhydrase 2)
- COLEC11 (collectin subfamily member 11)
- FBLN5 (fibulin 5)
- CCL3L1 (C-C motif chemokine ligand 3 like 1)
- IFNGR1 (interferon gamma receptor 1)
- PAPSS1 (3'-phosphoadenosine 5'-phosphosulfate synthase 1)
- COBL (cordon-bleu WH2 repeat protein)
- CKB (creatine kinase B)
- MT1X (metallothionein 1X)
- TM4SF4 (transmembrane 4 L six family member 4)
- ANXA3 (annexin A3)
- SNHG32 (small nucleolar RNA host gene 32)
- PPARG (peroxisome proliferator activated receptor gamma)
- TNFSF12 (TNF superfamily member 12)
- CNDP2 (carnosine dipeptidase 2)
- SAT1 (spermidine/spermine N1-acetyltransferase 1)
- CTNNA2 (catenin alpha 2)
- TSPAN8 (tetraspanin 8)
- CD52 (CD52 molecule)
- ZG16B (zymogen granule protein 16B)
- S100P (S100 calcium binding protein P)
- SEPTIN4 (septin 4)
- CLU (clusterin)
- SERHL (serine hydrolase like (pseudogene))
- PAPSS2 (3'-phosphoadenosine 5'-phosphosulfate synthase 2)
- APOC2 (apolipoprotein C2)
- IGFBP3 (insulin like growth factor binding protein 3)
- ITM2A (integral membrane protein 2A)
- ALDH6A1 (aldehyde dehydrogenase 6 family member A1)
- BIRC3 (baculoviral IAP repeat containing 3)
- MPZL2 (myelin protein zero like 2)
- PAEP (progestagen associated endometrial protein)
- EPHA1 (EPH receptor A1)
- ATP2B2 (ATPase plasma membrane Ca2+ transporting 2)
- NUPR1 (nuclear protein 1, transcriptional regulator)
- GPX3 (glutathione peroxidase 3)
- C3 (complement C3)
- SERPINB3 (serpin family B member 3)
- PRR15L (proline rich 15 like)
- LEFTY2 (left-right determination factor 2)
- MRPL3 (mitochondrial ribosomal protein L3)
- IMPA2 (inositol monophosphatase 2)
- ACTA2 (actin alpha 2, smooth muscle)
- AMD1 (adenosylmethionine decarboxylase 1)
- CYP2C9 (cytochrome P450 family 2 subfamily C member 9)
- HLA-DMB (major histocompatibility complex, class II, DM beta)
- CNN1 (calponin 1)
- MLIP (muscular LMNA interacting protein)
- CYP26A1 (cytochrome P450 family 26 subfamily A member 1)
- PRG2 (proteoglycan 2, pro eosinophil major basic protein)
- NDRG2 (NDRG family member 2)
- CXCL1 (C-X-C motif chemokine ligand 1)
- CLUH (CLUH binding protein of NUMT mRNA)
- FOLR1 (folate receptor alpha)
- ACY3 (aminoacylase 3)
- MAP2K6 (mitogen-activated protein kinase kinase 6)
- PHF8 (PHD finger protein 8)
- FKBP5 (FKBP prolyl isomerase 5)
- HLA-DOB (major histocompatibility complex, class II, DO beta)
- IGFBP6 (insulin like growth factor binding protein 6)
- GPR132 (G protein-coupled receptor 132)
- FGF7 (fibroblast growth factor 7)

Gene set: 16735486-Table1
Study: PMID:16735486
Link: http://genesigdb.org/genesigdb/signaturedetail.jsp?signatureId=16735486-Table1
